# abnormal ovary size

Organism: Mus musculus (genes given as human orthologs)
Source: Harmonizome dataset MPO Gene-Phenotype Associations
Set type: phenotype
Association: gene-phenotype associations from phenotyping studies of knockout mice
Measurement: association by various assays depending on phenotype

anomaly in the average size of the female reproductive gland containing the germ cells (Mammalian Phenotype Ontology, MP_0004853)

Genes (123):
ACOX1, ACSL4, AHR, AMH, APC, ASPM, ATM, ATR, BRCA2, CBX2, CCDC169-SOHLH2, CDK2, CDK4, CDKN1B, CFTR, CGA, CHST8, CLPP, CSF2, CYP27B1, DAZ2, DAZAP1, DDX20, DMC1, DND1,
DRD2, EBF2, EWSR1, EXO1, FANCA, FANCC, FANCG, FANCL, FIGLA, FOXL2, FOXN1, FOXO3, FSHB, FSHR, FZD1, GADD45G, GALP, GDF9, GJA1, GNPAT, GNRH1, GNRHR, HELQ, HFM1, HMGA2,
INHA, INHBA, IRS2, KISS1, KISS1R, KIT, KITLG, KL, LFNG, LHB, LHCGR, LIN28A, LIPC, MAD2L2, MARK2, MCM8, MCM9, MCPH1, MEIOB, MEN1, MIDN, MLH1, MSH4, MSH5, MST1R,
NANOS3, NHLH2, NOBOX, NOS1, NOS3, NPC1, NPR2, NR1H3, OTX1, PCYT1B, POSTN, PRDM9, PROKR2, PROP1, PTGS2, PTH2, PTPN6, RAD21L1, RANBP9, REC8, SAFB, SGPL1, SH2B1, SIRT1, SOD1,
SOX3, SPATA22, SPO11, STAR, SUN1, SYCE1, SYCE2, SYCE3, SYCP1, TAF4B, TBPL2, TET1, TEX12, TIAL1, TIPARP, TRIP13, UBB, UBE3A, VGF, WWOX, YBX2, ZGLP1, ZP3

Link: http://www.informatics.jax.org/searches/Phat.cgi?id=MP:0004853
